Compound: GW513184X
Species: Homo sapiens
Database: DSigDB
Evidence: kinase inhibitor profiling, GSK panel

Targets (4):
- ABL1 (ABL proto-oncogene 1, non-receptor tyrosine kinase): 13.4% of control activity at 1uM; 11.47% of control activity at 1uM; 11.35% of control activity at 1uM
- AURKA (aurora kinase A): 6.0% of control activity at 1uM
- AURKC (aurora kinase C): 11.73% of control activity at 1uM
- MET (MET proto-oncogene, receptor tyrosine kinase): 11.36% of control activity at 1uM
